# Gba2

Organism: Mus musculus
Source: miEAA, miRTarBase mature

microRNAs (3):
- mmu-let-7b-5p
- mmu-miR-15a-5p
- mmu-miR-24-3p
